Organism: Rattus norvegicus
Source: miRDB v6.0
Method: targets predicted by MirTarget, scored from 50 to 100; a score above 80 is most likely real

Predicted targets, score 80 to 90 (3):
Atxn10 Hoxc5 Peg12

microRNA: rno-miR-3594-3p
